# ribitol beta-1,4-xylosyltransferase activity

Organism: Xenopus tropicalis
Source: Gene Ontology annotations
Aspect: molecular function
Evidence codes: IBA biological aspect of ancestor; IEA electronic annotation

Catalysis of the reaction: UDP-D-xylose + D-ribitol 5-phosphate-R = UDP + beta1,4-xylosyl-D-ribitol 5-phosphate-R.

Genes annotated directly (1):
- rxylt1 (ribitol xylosyltransferase 1): enables, IEA; IBA

Identifier: GO:0120053
Parent terms: is a UDP-xylosyltransferase activity
